DNA polymerase V complex
Escherichia coli K-12, Gene Ontology annotations

A DNA polymerase complex that contains two UmuD' and one UmuC subunits, and acts in translesion DNA synthesis.

Identifier: GO:0009355
Parent terms: is a DNA polymerase complex
Aspect: cellular component
Evidence codes: IBA biological aspect of ancestor; IDA direct assay; IPI physical interaction

Genes annotated directly (3):
- umuD (DNA polymerase V protein UmuD): part of, IDA PMID:10430871; IDA PMID:10542196
- recA (DNA recombination/repair protein RecA): part of, IPI PMID:19606142; IBA
- umuC (DNA polymerase V catalytic protein): part of, IDA PMID:10430871; IDA PMID:10542196; IPI PMID:19606142
